Transcription factor: Ing5 (inhibitor of growth family, member 5)
Species: Mus musculus
Database: TransmiR v3, ChIP-seq

Level 1: binding at a predicted promoter (139):
- mmu-let-7f-2
- mmu-let-7g
- mmu-let-7i
- mmu-mir-101a
- mmu-mir-101c
- mmu-mir-103-2
- mmu-mir-107
- mmu-mir-1190
- mmu-mir-1192
- mmu-mir-12187
- mmu-mir-12191
- mmu-mir-12206
- mmu-mir-128-1
- mmu-mir-1291
- mmu-mir-1306
- mmu-mir-138-2
- mmu-mir-15b
- mmu-mir-16-2
- mmu-mir-186
- mmu-mir-1907
- mmu-mir-1938
- mmu-mir-1946b
- mmu-mir-1947
- mmu-mir-1956
- mmu-mir-1964
- mmu-mir-1967
- mmu-mir-1970b
- mmu-mir-1b
- mmu-mir-207
- mmu-mir-21a
- mmu-mir-2861
- mmu-mir-290a
- mmu-mir-291a
- mmu-mir-291b
- mmu-mir-292a
- mmu-mir-293
- mmu-mir-294
- mmu-mir-295
- mmu-mir-301a
- mmu-mir-3058
- mmu-mir-3063
- mmu-mir-3064
- mmu-mir-3077
- mmu-mir-3083b
- mmu-mir-3084-2
- mmu-mir-3091
- mmu-mir-3113
- mmu-mir-32
- mmu-mir-33
- mmu-mir-343
- mmu-mir-3471-1
- mmu-mir-3473d
- mmu-mir-3535
- mmu-mir-3569
- mmu-mir-3618
- mmu-mir-3960
- mmu-mir-5106
- mmu-mir-5119
- mmu-mir-5125
- mmu-mir-5128
- mmu-mir-5133
- mmu-mir-5136
- mmu-mir-5615-1
- mmu-mir-5615-2
- mmu-mir-5621
- mmu-mir-5623
- mmu-mir-5627
- mmu-mir-6236
- mmu-mir-6371
- mmu-mir-6539
- mmu-mir-6541
- mmu-mir-6546
- mmu-mir-687
- mmu-mir-6897
- mmu-mir-6898
- mmu-mir-6900
- mmu-mir-6904
- mmu-mir-6907
- mmu-mir-6913
- mmu-mir-692-2
- mmu-mir-6920
- mmu-mir-6926
- mmu-mir-6927
- mmu-mir-6930
- mmu-mir-6931
- mmu-mir-6935
- mmu-mir-6948
- mmu-mir-695
- mmu-mir-6954
- mmu-mir-6967-1
- mmu-mir-6967-2
- mmu-mir-6970
- mmu-mir-6971
- mmu-mir-6975
- mmu-mir-6992
- mmu-mir-6993
- mmu-mir-6994
- mmu-mir-7003
- mmu-mir-7008
- mmu-mir-7021
- mmu-mir-7026
- mmu-mir-7034
- mmu-mir-7038
- mmu-mir-7044
- mmu-mir-7045
- mmu-mir-706
- mmu-mir-7061
- mmu-mir-7067
- mmu-mir-7074
- mmu-mir-7075
- mmu-mir-7077
- mmu-mir-7078
- mmu-mir-7079
- mmu-mir-7085
- mmu-mir-7089
- mmu-mir-709
- mmu-mir-7090
- mmu-mir-7237
- mmu-mir-744
- mmu-mir-7647
- mmu-mir-7650
- mmu-mir-7654
- mmu-mir-7655
- mmu-mir-7658
- mmu-mir-7659
- mmu-mir-7661
- mmu-mir-7666
- mmu-mir-7669
- mmu-mir-7672
- mmu-mir-7a-1
- mmu-mir-804
- mmu-mir-8093
- mmu-mir-8094
- mmu-mir-8098
- mmu-mir-8105
- mmu-mir-8108
- mmu-mir-8114
- mmu-mir-877
- mmu-mir-98

Level 2: binding at a promoter supported by high-throughput data (74):
mmu-mir-23b mmu-mir-6963 mmu-mir-7682 mmu-mir-1960 mmu-mir-3473g mmu-mir-3068 mmu-mir-1949 mmu-mir-3098 mmu-mir-7053 mmu-mir-6399 mmu-mir-24-1 mmu-mir-6965 mmu-mir-27b mmu-mir-1894 mmu-mir-93 mmu-mir-7068 mmu-mir-148b mmu-mir-6516 mmu-mir-686 mmu-mir-677 mmu-mir-1982 mmu-mir-692-3 mmu-mir-7082 mmu-mir-5122 mmu-mir-219b
mmu-mir-6418 mmu-mir-1950 mmu-mir-1896 mmu-mir-688 mmu-mir-106b mmu-mir-6990 mmu-mir-5622 mmu-mir-7064 mmu-mir-1839 mmu-mir-7070 mmu-mir-1958 mmu-mir-7002 mmu-mir-6908 mmu-mir-423 mmu-mir-761 mmu-mir-7073 mmu-mir-3095 mmu-mir-5134 mmu-mir-6905 mmu-mir-697 mmu-mir-155 mmu-mir-25 mmu-mir-6942 mmu-mir-3066 mmu-mir-140
mmu-mir-3572 mmu-mir-103-1 mmu-mir-8100 mmu-mir-5116 mmu-mir-7674 mmu-mir-6941 mmu-mir-3094 mmu-mir-7116 mmu-mir-693 mmu-mir-7037 mmu-mir-6984 mmu-mir-1929 mmu-mir-7069 mmu-mir-702 mmu-mir-101b mmu-mir-5625 mmu-mir-704 mmu-mir-6960 mmu-mir-7020 mmu-mir-7030 mmu-mir-7028 mmu-mir-7036a mmu-mir-3084-1 mmu-mir-6359
